Structure: AINR
Species: Caenorhabditis elegans
Database: WormBase anatomy annotations
Description: Ring interneuron
Identifier: WBbt:0003965
Parent terms: is a lateral ganglion right neuron; is a head neuron; is a AIN; is a embryonic cell

Genes expressed here (29):
- cam-1 (Tyrosine-protein kinase receptor cam-1): WBPaper00003851
- ceh-10 (Homeobox protein ceh-10): WBPaper00002186
- ceh-30 (Homeobox protein ceh-30): WBPaper00060123 | enriched, WBPaper00061340
- cho-1 (High-affinity choline transporter 1): WBPaper00049020; WBPaper00060815
- eat-4 (Major facilitator superfamily (MFS) profile domain-containing protein;putative vesicular glutamate transporter eat-4): uncertain, WBPaper00003349
- exc-7 (RRM domain-containing protein): WBPaper00058767
- flp-19 (WANQVRF-amide): WBPaper00024197; WBPaper00060815
- gpa-11 (Guanine nucleotide-binding protein alpha-11 subunit): uncertain, WBPaper00060815
- grk-2 (G protein-coupled receptor kinase 2): WBPaper00053144
- ins-1 (Insulin-like peptide INSL5): WBPaper00062350 | enriched, WBPaper00061340
- lgc-38 (Gamma-aminobutyric acid receptor subunit beta): WBPaper00050266 | enriched, WBPaper00061340
- lin-41 (Protein lin-41): WBPaper00061922
- mbr-1 (Mblk-1-related factor 1): WBPaper00026753; WBPaper00060815 | enriched, WBPaper00061340
- nhr-67 (Nuclear hormone receptor family member nhr-67): WBPaper00035106 | enriched, WBPaper00061340
- nlp-3 (Neuropeptide-Like Protein): WBPaper00056096
- nssp-62 (Neuropeptide-Like Protein): enriched, WBPaper00061340 | uncertain, WBPaper00035424
- rig-5 (Ig-like domain-containing protein): uncertain, WBPaper00033047
- sox-2 (HMG box domain-containing protein;Transcription factor sox-2): WBPaper00047042; WBPaper00048517 | enriched, WBPaper00061340
- srg-14 (Serpentine receptor class gamma-14): WBPaper00053510
- srh-277 (Serpentine Receptor, class H): WBPaper00053510
- tab-1 (Homeobox domain-containing protein): WBPaper00060123 | enriched, WBPaper00061340
- ttx-3 (LIM/homeobox protein ttx-3): WBPaper00044605; WBPaper00060123 | enriched, WBPaper00061340
- unc-103 (Cyclic nucleotide-binding domain-containing protein;Potassium voltage-gated channel unc-103): WBPaper00005799; WBPaper00027020
- unc-17 (Vesicular acetylcholine transporter unc-17): WBPaper00049020
- unc-42 (Homeobox protein unc-42): WBPaper00003555
- unc-47 (Vesicular GABA transporter): WBPaper00050266
- unc-8 (Degenerin unc-8): WBPaper00060815
- xdh-1 (xanthine dehydrogenase): WBPaper00059258
- zag-1 (Zinc finger E-box-binding homeobox protein zag-1): WBPaper00055360; WBPaper00060123

Genes expressed here: WBPaper00033047 (4):
- rig-1 (neuRonal IGCAM)
- ncam-1 (NCAM (neural cell adhesion molecule) homolog)
- syg-1 (Ig-like domain-containing protein;Synaptogenesis protein syg-1)
- wrk-1 (Ig-like domain-containing protein)

Genes expressed here: WBPaper00034741 (5):
inx-8, unc-7, unc-9, che-7, inx-17

Genes expressed here: WBPaper00060123 (13):
- ceh-38 (Homeobox protein ceh-38;One cut domain family member)
- ceh-48 (One cut domain family member)
- ceh-89 (Homeodomain-only protein)
- ceh-58 (Homeobox domain-containing protein)
- ceh-39 (Homeobox protein ceh-39)
- ceh-18 (Homeobox protein ceh-18;POU domain protein)
- ceh-100 (Homeobox domain-containing protein)
- ceh-82 (Homeobox domain-containing protein)
- ceh-88 (Homeobox domain-containing protein)
- ceh-74 (Homeobox domain-containing protein)
- ceh-41 (Homeobox domain-containing protein)
- ceh-21 (Homeobox protein ceh-21)
- ceh-44 (Homeobox protein cut-like ceh-44)

Genes expressed here: enriched, WBPaper00061340 (290):
abts-1, acc-4, acr-12, arrd-18, asp-14, ast-1, B0198.2, B0207.10, C04C3.6, C05E11.3, C10E2.5, C14A11.2, C14A11.5, C18F10.7, C25B8.8, C25E10.8, C26D10.6, C33D9.3, C34B4.3, C35E7.4, C37C3.11, C40H1.8, C50F4.6, C55C3.8, cab-1,
cah-1, cah-6, calf-1, casy-1, cbs-2, cccp-1, ccdc-149, cdh-9, ceh-43, ceh-62, cnt-2, coa-1, col-8, cysl-1, D2007.2, daf-16, daf-38, dhs-17, dmd-10, dmsr-6, dsl-1, efn-2, egl-21, egl-3, elt-6,
eol-1, ephx-1, F10E7.9, F13E9.11, F15D4.6, F18E9.1, F19G12.11, F19G12.3, F21F3.6, F22F4.4, F25D1.5, F28E10.1, F29A7.4, F30F8.5, F32B5.2, F33D11.16, F35D2.3, F37D6.4, F38B6.6, F44E2.10, F46C3.7, F46C5.2, F46C5.4, F46C5.7, F46G10.2,
F47B8.2, F52C12.2, F53C3.4, F53C3.5, F53C3.6, F56A11.4, F56A8.8, F56F10.2, F58D5.9, fbl-1, fbxa-141, flcn-1, fmi-1, fmo-1, fox-1, frpr-3, gba-1, gfrl-1, glb-13, glb-24, glb-7, gpc-2, gpr-158, grd-2, grl-20,
gtnt-15, gtnt-27, gtnt-38, H01G02.3, H10D18.5, H35B03.1, his-35, his-37, his-41, hot-2, hot-3, hot-4, ida-1, idpp-3, igcm-4, iglr-3, ins-17, inx-19, ipp-5, jkk-1, jnk-1, K07D4.4, K08E7.6, K09E9.3, kal-1,
kcc-2, kcnl-4, kmo-2, kola-5, kqt-2, kvs-3, lact-1, lec-3, lgc-39, lon-2, lsy-27, M03C11.1, M7.8, madf-1, marc-4, math-15, math-26, max-1, mdl-1, mec-3, mgl-1, mihp-2, mpz-1, mrp-6, nep-21,
nep-26, nfki-1, nhr-1, nhr-121, nhr-125, nhr-15, nlp-1, nlp-11, nlp-35, nlp-80, npr-13, npr-16, npr-29, npr-44, nrsn-1, nspe-1, nssp-24, nssp-3, nssp-30, nssp-51, nssp-6, nssp-60, par-4, par-5, pbo-5,
pde-3, pghm-1, pkc-1, pqn-18, prhg-1, ptb-1, qui-1, R05H5.3, R11E3.19, R11F4.2, R74.8, rab-19, rab-39, rcan-1, rga-6, rga-8, ric-19, ric-4, sad-1, sax-7, sbt-1, sdz-18, ser-3, ser-4, shk-1,
shw-1, shw-3, sipa-1, slc-17.1, snf-1, sng-1, sol-2, spe-51, sphr-1, sprr-1, srab-4, srbc-33, sre-4, srh-287, sri-32, srx-2, srx-45, srz-42, sto-5, sue-1, sulp-2, T02E1.8, T02G5.15, T04F8.3, T08D10.4,
T10B5.4, T10G3.8, T12A7.2, T14B4.3, T14B4.8, T14B4.9, T16G1.18, T19D12.6, T19D7.5, T22F3.10, T24H10.4, tag-180, tbc-7, tent-5, tmyb-1, tnc-2, tpan-1, trpa-2, tsp-20, tsp-7, twk-3, twk-40, tyra-3, ubh-1, ubh-2,
unc-53, usp-3, vab-8, vhp-1, W01A11.7, W02D9.4, W04A8.4, W05B10.6, W06D11.2, W06F12.3, W10G6.6, Y102A11A.3, Y106G6G.2, Y116F11A.3, Y116F11A.6, Y13C8A.1, Y17G7B.22, Y37E11B.7, Y38H6A.5, Y43F8B.20, Y48G8AL.16, Y50D4A.5, Y50D4A.6, Y54E10BL.3, Y54G11A.14,
Y54G2A.32, Y57A10C.9, Y57G11C.22, Y57G11C.46, Y60A3A.25, Y62H9A.14, Y73F8A.5, Y7A5A.13, ZC13.10, ZC443.2, ZC443.4, ZK1320.5, ZK185.1, ZK185.2, ZK673.5
